Gene set: TG(18:2(9Z,12Z)/20:1(11Z)/18:3(6Z,9Z,12Z))
Species: Homo sapiens
Database: Harmonizome dataset HMDB Metabolites of Enzymes
Link: http://www.hmdb.ca/metabolites/HMDB52562
Set type: metabolite
Association: protein-metabolite associations by manual literature curation
Measurement: association by literature curation

Genes (34):
APOA1, APOA4, APOA5, APOB, APOC3, APOE, CD36, CEL, CES1, CETP, CPT1A, CPT1B, CPT2, DGAT1, DGAT2, LIPA, LIPC, LIPE, LIPF, LIPG, LPL, MGLL, MOGAT1, MOGAT2, MOGAT3,
MTTP, P4HB, PLB1, PNLIP, PNLIPRP1, PNLIPRP2, PNPLA3, PNPLA4, SLC27A1
